# ZNF662 (zinc finger protein 662)

Organism: Homo sapiens
Source: GTRD 20.06
Method: at least one ChIP-seq meta-cluster of the factor in the promoter, -1000 to +100 bp from the transcription start site

Bound genes (3):
- ITGB2 (integrin subunit beta 2)
- STAT6 (signal transducer and activator of transcription 6)
- LINC01671 (long independently transcribed non-coding RNA 1671)
